Organism: Schizosaccharomyces pombe
Source: Gene Ontology annotations
Aspect: molecular function
Evidence codes: IDA direct assay; IMP mutant phenotype

Genes annotated directly (2):
- sap1 (switch-activating protein Sap1): enables, IDA PMID:16195226
- reb1 (RNA polymerase I transcription termination factor/ RNA polymerase II transcription factor Reb1): enables, IDA PMID:18794373; IMP PMID:21118960; IDA PMID:27035982

GO term: rDNA spacer replication fork barrier binding
Binding to replication fork barriers found in rDNA spacers, sites that inhibit replication forks in the direction opposite to rDNA transcription.
Identifier: GO:0043110
Synonyms: RFB binding
Parent terms: is a rDNA binding; is a replication fork barrier binding
